# lyase activity (GO:0016829)

Organism: Homo sapiens
Source: miEAA, GO Annotations indirect mature

microRNAs (227):
hsa-miR-1307-3p, hsa-miR-320a-3p, hsa-miR-4722-3p, hsa-miR-548ah-3p, hsa-miR-4433a-5p, hsa-miR-450b-5p, hsa-miR-5196-3p, hsa-let-7g-3p, hsa-miR-548x-3p, hsa-miR-670-3p, hsa-miR-7161-5p, hsa-miR-21-5p, hsa-miR-6890-3p, hsa-miR-212-5p, hsa-miR-548av-3p, hsa-miR-3124-3p, hsa-miR-519d-3p, hsa-miR-4324, hsa-miR-877-3p, hsa-let-7a-5p, hsa-miR-211-3p, hsa-let-7g-5p, hsa-miR-6821-3p, hsa-miR-4441, hsa-miR-4731-5p,
hsa-miR-548e-3p, hsa-miR-20a-5p, hsa-miR-4744, hsa-miR-328-3p, hsa-miR-4732-5p, hsa-miR-544b, hsa-miR-4638-5p, hsa-miR-1247-3p, hsa-miR-4793-5p, hsa-miR-6749-3p, hsa-miR-6747-3p, hsa-miR-6807-5p, hsa-miR-548j-3p, hsa-miR-6744-3p, hsa-miR-193b-3p, hsa-miR-6727-3p, hsa-miR-4284, hsa-miR-520a-3p, hsa-miR-6809-5p, hsa-miR-302b-5p, hsa-miR-186-3p, hsa-miR-8084, hsa-miR-200a-3p, hsa-miR-1207-5p, hsa-miR-548u,
hsa-miR-6868-3p, hsa-miR-1915-3p, hsa-miR-6072, hsa-miR-150-5p, hsa-miR-302d-5p, hsa-miR-106b-5p, hsa-miR-507, hsa-miR-218-5p, hsa-miR-1200, hsa-miR-137-3p, hsa-miR-302b-3p, hsa-miR-571, hsa-miR-3612, hsa-miR-6506-5p, hsa-miR-181d-5p, hsa-miR-6891-3p, hsa-miR-3677-5p, hsa-miR-3177-5p, hsa-miR-1914-3p, hsa-miR-4685-5p, hsa-miR-548az-3p, hsa-miR-1827, hsa-miR-302d-3p, hsa-miR-4509, hsa-miR-3152-3p,
hsa-miR-6738-5p, hsa-miR-520b-3p, hsa-miR-642a-3p, hsa-miR-6870-3p, hsa-miR-4433b-3p, hsa-miR-5589-5p, hsa-miR-363-3p, hsa-miR-4645-5p, hsa-miR-5193, hsa-miR-93-5p, hsa-miR-4691-5p, hsa-miR-26b-5p, hsa-miR-4682, hsa-miR-6515-3p, hsa-miR-367-3p, hsa-miR-100-5p, hsa-miR-4763-3p, hsa-miR-1301-3p, hsa-miR-642b-3p, hsa-miR-149-3p, hsa-miR-4745-5p, hsa-miR-32-5p, hsa-miR-6829-3p, hsa-miR-526b-3p, hsa-miR-5089-5p,
hsa-miR-17-5p, hsa-miR-4757-5p, hsa-miR-302c-3p, hsa-miR-4742-5p, hsa-miR-6510-5p, hsa-miR-520h, hsa-miR-1248, hsa-miR-302a-3p, hsa-miR-153-3p, hsa-miR-648, hsa-miR-3174, hsa-miR-141-5p, hsa-miR-512-3p, hsa-miR-4756-5p, hsa-miR-1321, hsa-miR-4747-5p, hsa-let-7b-5p, hsa-miR-16-5p, hsa-miR-6791-3p, hsa-let-7e-5p, hsa-miR-5194, hsa-miR-4772-3p, hsa-miR-548aq-3p, hsa-miR-652-3p, hsa-miR-219a-1-3p,
hsa-miR-4733-3p, hsa-miR-25-3p, hsa-miR-129-5p, hsa-miR-6754-5p, hsa-miR-1911-3p, hsa-miR-5196-5p, hsa-miR-7845-5p, hsa-miR-302e, hsa-miR-1237-3p, hsa-miR-520d-3p, hsa-miR-6808-5p, hsa-miR-372-3p, hsa-miR-4728-5p, hsa-miR-142-3p, hsa-miR-18a-3p, hsa-miR-548f-3p, hsa-miR-106a-5p, hsa-miR-6778-3p, hsa-miR-548a-3p, hsa-miR-6785-5p, hsa-miR-8059, hsa-miR-4424, hsa-miR-1281, hsa-miR-6893-5p, hsa-miR-373-3p,
hsa-miR-7704, hsa-miR-1183, hsa-miR-3188, hsa-miR-520e-3p, hsa-miR-650, hsa-miR-324-3p, hsa-miR-452-3p, hsa-miR-4481, hsa-miR-4798-5p, hsa-miR-4778-3p, hsa-miR-122-3p, hsa-miR-6753-5p, hsa-let-7a-2-3p, hsa-let-7c-5p, hsa-miR-548aw, hsa-miR-4485-5p, hsa-miR-1913, hsa-miR-4449, hsa-miR-6881-3p, hsa-miR-4673, hsa-miR-450a-1-3p, hsa-miR-20b-5p, hsa-miR-520g-3p, hsa-miR-148a-3p, hsa-miR-4270,
hsa-miR-3680-3p, hsa-miR-1179, hsa-miR-374c-3p, hsa-miR-6798-5p, hsa-miR-518a-5p, hsa-miR-4699-3p, hsa-miR-619-5p, hsa-miR-181b-5p, hsa-miR-595, hsa-miR-891b, hsa-miR-660-3p, hsa-miR-1236-3p, hsa-miR-92b-3p, hsa-miR-6764-5p, hsa-miR-6883-5p, hsa-miR-4668-5p, hsa-miR-191-3p, hsa-miR-940, hsa-miR-5000-3p, hsa-miR-4275, hsa-miR-6790-3p, hsa-miR-548ae-3p, hsa-miR-4252, hsa-miR-548am-3p, hsa-miR-1976,
hsa-miR-146a-5p, hsa-miR-4707-3p, hsa-miR-92a-3p, hsa-miR-520c-3p, hsa-miR-527, hsa-miR-1304-3p, hsa-miR-205-5p, hsa-miR-548ar-3p, hsa-miR-106a-3p, hsa-miR-22-3p, hsa-miR-557, hsa-miR-148b-3p, hsa-miR-34a-5p, hsa-miR-6878-3p, hsa-miR-193a-3p, hsa-miR-1292-5p, hsa-miR-4436a, hsa-miR-4433b-5p, hsa-miR-4727-3p, hsa-miR-4471, hsa-miR-6792-3p, hsa-miR-4460, hsa-miR-6741-3p, hsa-miR-548aj-3p, hsa-miR-6837-5p,
hsa-miR-6834-3p, hsa-miR-4739
